Organism: Rattus norvegicus
Source: miRDB v6.0
Method: targets predicted by MirTarget, scored from 50 to 100; a score above 80 is most likely real

Predicted targets, score 80 to 90 (104):
Map4k2 Syt1 Fam168a Ing2 Wbp1l Zbtb7a Fnip1 Pgp Rnf150 B3galt2 Dag1 Prdm9 Ube2k Golga7 Gltp Baz2a Sv2a Ugcg Lbx1 Leng1 Whamm Tjp1 Sipa1l2 C8h11orf87 Cse1l
Cav2 Cttnbp2 Chd1 Htr2c Abcg4 Cast Ctsf Sh3bp5 Ube2g2 Cttnbp2nl Slc35a1 Tnrc6b Rwdd4 Arid4b Slc43a2 Runx2 Slc12a2 Sash3 Fgl2 Ccng2 Ube2g1 Ago1 Ybx1 Srsf6 Eif1
Slc35a4 Otud7b Sin3b Neto1 Spidr Armc1 Pxn Wnt7a Mlc1 Slc8a1 Bcor Gpcpd1 Tspan2 Atat1 Tmem132b Birc3 Tsnax Pnpt1 Pip4p2 Shroom2 Cxxc4 Nfatc1 Dipk2a Padi2 Retreg3
Zc3h3 Maml1 Tmem229b Rhobtb1 Zfp605l1 Mmp7 Sez6l2 Daam1 Efr3a Sptlc1 Acsm2 Xpo4 Lmtk2 Tpcn1 Rnf138 Mien1 Traf3 Foxc1 Tjp2 Egr2 Ca7 Slc30a4 Neurod1 Zfp385d Med14
Usp24 Nfasc Zfp143 Serpina5

Predicted targets, score 90 to 100 (81):
Abhd6, Ajuba, Ap1s3, Ap3s1, Appl2, Arhgef18, Ark2n, Atpaf1, C1qtnf12, Capn2, Ccdc90b, Cdc37l1, Csnk1g3, Cyyr1, Dcdc2a, Dmrt2, Dmrt3, Dr1, Esrra, Ezh2, Glis2, Herpud2, Hmgn3, Hsd3b3, Ift20,
Inpp5a, Jade1, Kcnb2, Kdm4a, Lingo2, Lurap1l, Marchf8, Mbnl2, Mettl9, Mitf, Myo1d, Naa15, Nck1, Necab3, Neurod4, Nxt2, Palm2akap2, Pdcd6, Pde7a, Pdlim3, Plk2, Ppp4r2, Prdm1, Prkab1, Prr16,
Ptgfrn, Ptpn4, Ptpn5, Rad18, Raver2, Rcor2, Rftn1, Rreb1, Serp1, Sgcg, Sik1, Slamf9, Slc1a5, Slc46a3, Slc6a8, Slc6a9, Snrk, Ss18, St18, Stk40, Swt1, Tbx18, Tdrd7, Tent4a, Ubxn2a,
Ulk2, Unc79, Ybx3, Zbtb21, Zfp217, Zfp36l2

microRNA: rno-miR-137-3p
